microRNA set: G-protein gamma-subunit binding (GO:0031682)
Species: Homo sapiens
Database: miEAA, GO Annotations indirect mature

microRNAs (49):
hsa-miR-520h, hsa-miR-520c-3p, hsa-miR-373-3p, hsa-miR-93-5p, hsa-miR-106b-5p, hsa-miR-302e, hsa-miR-186-3p, hsa-miR-372-3p, hsa-miR-1234-3p, hsa-miR-26b-5p, hsa-miR-520e-3p, hsa-miR-302c-3p, hsa-miR-5089-5p, hsa-miR-520g-3p, hsa-miR-128-3p, hsa-miR-5589-5p, hsa-miR-106a-5p, hsa-miR-425-5p, hsa-miR-1292-3p, hsa-miR-4731-5p, hsa-miR-6747-3p, hsa-miR-302a-3p, hsa-miR-4722-3p, hsa-miR-20a-5p, hsa-miR-520a-3p,
hsa-miR-6506-5p, hsa-miR-520d-3p, hsa-miR-130b-3p, hsa-miR-27a-3p, hsa-miR-1976, hsa-miR-6877-3p, hsa-miR-4279, hsa-miR-619-5p, hsa-miR-148a-3p, hsa-miR-6819-3p, hsa-miR-6778-3p, hsa-miR-526b-3p, hsa-miR-6807-5p, hsa-miR-7107-5p, hsa-miR-519d-3p, hsa-miR-17-5p, hsa-miR-4707-3p, hsa-miR-520b-3p, hsa-miR-302d-3p, hsa-miR-6727-3p, hsa-miR-150-5p, hsa-miR-20b-5p, hsa-miR-512-3p, hsa-miR-302b-3p
